Mandrillus leucophaeus: curated Gene Ontology annotations
Source: UniProt-GOA
Evidence codes: ISS sequence or structural similarity

C-C chemokine receptor activity (molecular function, GO:0016493)
- CCR5 (C-C chemokine receptor type 5): enables, ISS

cytochrome-c oxidase activity (molecular function, GO:0004129)
- MT-CO2 (Cytochrome c oxidase subunit 2): enables, ISS; contributes to, ISS

external side of plasma membrane (cellular component, GO:0009897)
- CCR5: located in, ISS

mitochondrial inner membrane (cellular component, GO:0005743)
- MT-CO2: located in, ISS

mitochondrion (cellular component, GO:0005739)
- MT-CO2: located in, ISS

plasma membrane (cellular component, GO:0005886)
- CCR5: located in, ISS

respiratory chain complex IV (cellular component, GO:0045277)
- MT-CO2: part of, ISS
